Organism: Homo sapiens
Source: Harmonizome dataset Sanger Dependency Map Cancer Cell Line Proteomics
Set type: cell line
Association: gene-cell line associations by differential expression of genes across cell lines
Measurement: protein expression by mass spectrometry

Higher abundance (98):
ACTN1, ACTN2, ACTN4, ADGRE5, ALDH9A1, ANK3, ARGLU1, ARHGEF1, ARNT, ATRAID, CAPN2, CAPN7, CAPNS1, CDK1, CHMP3, COL3A1, COPB1, CORO1C, CPNE1, CRK, CUL2, DDX50, DIS3, DTYMK, DUS2,
DYNC1H1, DYNC2H1, ECI2, EEF1A2, EEF1G, EIF3A, EIF3C, EIF3D, EIF3E, EIF3M, ESAM, FXR2, GMFB, GNPNAT1, GPR132, GTF2F2, HNRNPUL1, HOMER1, ILK, IPO5, IQGAP3, KPNA3, LDLR, LOC101929355, LOXL4,
LRRC20, MAP7D3, MCTS1, MSN, NAA16, NEMF, NUDCD1, OR7E7P, PELO, PGM2, PLAUR, PLS3, POLR1E, POLR1G, PPP1CA, PPP1CC, PPP1R13L, PPP4R1, PSMC1, PSMD2, PVR, RAB11FIP5, RAB3GAP2, RB1, RGS10,
RIC8A, RP2, SDCBP, SGPP1, SLC7A1, SLC9D1, SMS, SOAT1, SRP68, SSRP1, STAMBP, SUGT1, SUPT16H, TAX1BP3, TFAM, TIMM22, TOMM40, TP53, TTC38, UCHL3, ULK3, WDHD1, ZFYVE1

Lower abundance (99):
- AARS2 (alanyl-tRNA synthetase 2, mitochondrial)
- ACSS2 (acyl-CoA synthetase short chain family member 2)
- AGPAT2 (1-acylglycerol-3-phosphate O-acyltransferase 2)
- AGPAT5 (1-acylglycerol-3-phosphate O-acyltransferase 5)
- AKAP9 (A-kinase anchoring protein 9)
- ANKRD30B (ankyrin repeat domain 30B)
- ARHGAP4 (Rho GTPase activating protein 4)
- ARMC10 (armadillo repeat containing 10)
- ATRN (attractin)
- ATXN7L3B (ataxin 7 like 3B)
- AUH (AU RNA binding methylglutaconyl-CoA hydratase)
- AVEN (apoptosis and caspase activation inhibitor)
- BOLA1 (bolA family member 1)
- CACUL1 (CDK2 associated cullin domain 1)
- CAV2 (caveolin 2)
- CCNK (cyclin K)
- CD274 (CD274 molecule)
- CDK17 (cyclin dependent kinase 17)
- CDK5RAP1 (CDK5RAP1 mitochondrial tRNA methylthiotransferase)
- CEL (carboxyl ester lipase)
- CHD2 (chromodomain helicase DNA binding protein 2)
- CNOT7 (CCR4-NOT transcription complex subunit 7)
- CNPY2 (canopy FGF signaling regulator 2)
- DECR2 (2,4-dienoyl-CoA reductase 2)
- EP400 (E1A binding protein p400)
- EPB41L3 (erythrocyte membrane protein band 4.1 like 3)
- EXT2 (exostosin glycosyltransferase 2)
- FBLIM1 (filamin binding LIM protein 1)
- FDFT1 (farnesyl-diphosphate farnesyltransferase 1)
- GFM2 (GTP dependent ribosome recycling factor mitochondrial GFM2)
- GINS2 (GINS complex subunit 2)
- GSR (glutathione-disulfide reductase)
- HCLS1 (hematopoietic cell-specific Lyn substrate 1)
- HDAC6 (histone deacetylase 6)
- HDAC7 (histone deacetylase 7)
- HOOK1 (hook microtubule tethering protein 1)
- HOXC10 (homeobox C10)
- HSCB (HscB mitochondrial iron-sulfur cluster cochaperone)
- IFT140 (intraflagellar transport 140)
- IFT74 (intraflagellar transport 74)
- IGF2BP3 (insulin like growth factor 2 mRNA binding protein 3)
- INA (internexin neuronal intermediate filament protein alpha)
- ITIH2 (inter-alpha-trypsin inhibitor heavy chain 2)
- KBTBD2 (kelch repeat and BTB domain containing 2)
- LAMTOR2 (late endosomal/lysosomal adaptor, MAPK and MTOR activator 2)
- LANCL2 (LanC like glutathione S-transferase 2)
- LDAH (lipid droplet associated hydrolase)
- LRRC37A5P (leucine rich repeat containing 37 member A5, pseudogene)
- MECP2 (methyl-CpG binding protein 2)
- MESTP1 (mesoderm specific transcript pseudogene 1)
- MFN1 (mitofusin 1)
- MLF2 (myeloid leukemia factor 2)
- MLXIPL (MLX interacting protein like)
- MMAB (metabolism of cobalamin associated B)
- MOCS3 (molybdenum cofactor synthesis 3)
- MSL1 (MSL complex subunit 1)
- MYO9B (myosin IXB)
- NBEAL1 (neurobeachin like 1)
- NOTCH3 (notch receptor 3)
- NUP210 (nucleoporin 210)
- PCBD2 (pterin-4 alpha-carbinolamine dehydratase 2)
- PCCA (propionyl-CoA carboxylase subunit alpha)
- PECR (peroxisomal trans-2-enoyl-CoA reductase)
- PINX1 (PIN2 (TERF1) interacting telomerase inhibitor 1)
- PIP4K2C (phosphatidylinositol-5-phosphate 4-kinase type 2 gamma)
- PKP2 (plakophilin 2)
- PLA2G15 (phospholipase A2 group XV)
- PLBD1 (phospholipase B domain containing 1)
- POLB (DNA polymerase beta)
- POLR3D (RNA polymerase III subunit D)
- POLR3F (RNA polymerase III subunit F)
- RAB3D (RAB3D, member RAS oncogene family)
- RALGAPA1 (Ral GTPase activating protein catalytic subunit alpha 1)
- RBM33 (RNA binding motif protein 33)
- REPIN1 (replication initiator 1)
- RFT1 (RFT1 glycolipid translocator homolog)
- RHOT1 (ras homolog family member T1)
- RIPK2 (receptor interacting serine/threonine kinase 2)
- SBF1 (SET binding factor 1)
- SCAF11 (SR-related CTD associated factor 11)
- SEMA3D (semaphorin 3D)
- SGSH (N-sulfoglucosamine sulfohydrolase)
- SHROOM3 (shroom family member 3)
- SPEN (spen family transcriptional repressor)
- STX3 (syntaxin 3)
- SURF1 (SURF1 cytochrome c oxidase assembly factor)
- TDP1 (tyrosyl-DNA phosphodiesterase 1)
- TMEM192 (transmembrane protein 192)
- TOE1 (target of EGR1, exonuclease)
- TRAFD1 (TRAF-type zinc finger domain containing 1)
- TRIM24 (tripartite motif containing 24)
- TSFM (Ts translation elongation factor, mitochondrial)
- TUFT1 (tuftelin 1)
- UBR2 (ubiquitin protein ligase E3 component n-recognin 2)
- XRCC4 (X-ray repair cross complementing 4)
- XXYLT1 (xyloside xylosyltransferase 1)
- ZMYM2 (zinc finger MYM-type containing 2)
- ZNF296 (zinc finger protein 296)
- ZNRF2 (zinc and ring finger 2)

Gene set: MDA-MB-231
cell line derived from Breast Carcinoma Metastasis (Cell Model Passports, SIDM00146)
Link: https://cellmodelpassports.sanger.ac.uk/passports/SIDM00146
